Organism: Mus musculus
Source: Enrichr library MGI Mammalian Phenotype 2017
Set type: genes associated with a phenotype

Genes (10):
Tshr, Fosb, Nos2, Fos, Npas2, Cacna1b, Il6, Lep, Chrm3, Mchr1

Gene set: MP:0003194 abnormal frequency of paradoxical sleep
